Organism: Homo sapiens
Source: Harmonizome dataset CCLE Cell Line Proteomics
Set type: cell line
Association: gene-cell line associations by differential expression of genes across cell lines
Measurement: protein expression by mass spectrometry

Genes (331):
PPP4R1 NUDT3 FGFRL1 ARRB1 FBP1 DCP1B TAF7 ARHGAP11A TJP2 KITLG RAB20 DLG2 AK5 ERCC1 MTF2 SENP1 ACAA1 GET1 WDR6 PRMT2IP RICTOR ABHD4 RPIA FOXE1 PTPN2
TPM1 STX5 CMC4 RBBP7 LGALS8 TTYH3 CDKAL1 ARHGAP8 CAPN7 SLC31A1 TAF10 FBXO28 DERL1 PLEKHG3 H4C1 FURIN CNTRL SRGAP3 DHTKD1 NHERF1 LIG4 LRRC41 MARK3 YWHAZ EFNB2
UNK CEP350 DTX2 CALR NEK6 AKR1C3 PCNT USP7 ARL6IP5 GATAD1 MAN2B2 TSR2 TP53I3 ARLN KLC4 LMBR1 MIB1 ACSF2 AGTPBP1 STAMBP CLIC2 ZC3H8 NLE1 SRD5A3 TCF20
CA8 WDR83 LIN54 POLR3D HNRNPDL TMEM120A ATXN7L1 GSN DUS3L ANK3 LDAH HNRNPC TMUB2 DVL2 TNRC18P2 COX7B EIF1AD TRUB2 MIER1 GEMIN6 SPNS1 SNX15 GMPS TRMT112 NUCB2
ADCY6 PSIP1 LDHB NCS1 SEC63 MXRA7 RHOB AAMDC ACTA2 SLC5A6 RUFY2 MAX SMARCA5 YY1 TBC1D4 PRR12 MGLL FAM91A1 TTC39C SGO2 ESD TRIM21 ACAP3 KRT13 SMN1
NUFIP2 REEP4 NDUFAF6 ALDOA ETHE1 HABP4 CSDE1 NR2C1 H2AX RAB11FIP5 CASP2 SUPT20H ADCY5 RAB11FIP4 NFX1 ARNT MGAT4B CRCP DBT TBC1D10A SSH2 CHCHD2 TPRN CA1 MRPL9
MTAP PDHX TUBGCP2 PPP3CB CLU AHNAK HSPA8 TATDN1 ADSL POT1 ZBTB33 CTTNBP2NL KDM3B RETREG3 AP5Z1 LRRFIP2 NFRKB KDM3A ADPRS LAMC1 SPATS2 LZTFL1 MOB2 NUCLEOLIN PARD6B
CAVIN1 GCAT RCE1 PLPP2 GCN1 KCTD18 AKT3 CCPG1 RMI1 SETX CSNK2A2 ISYNA1 KANK2 PTK7 KRT6A CETN2 POC5 ZNG1A HLA-DRA THUMPD1 NEFM LONP1 FTSJ1 MYLK SLC2A6
GTF3C6 PCDH7 HSPH1 TELO2 CDCP1 CIAO2A LAMA3 TCF3 APLP2 SMG5 HYCC1 LRPPRC RHOC TRIT1 BOD1L1 PSMD3 ZNF609 MACROH2A2 COL5A1 RRP15 FLAD1 ADCY9 ABLIM1 CD46 POLR1A
CDC123 PRKAA1 HSPBP1 BECN1 PPP2R5E KHK ITGB8 THY1 DHX29 POU2F1 ZNF668 ATP2A3 EXOC2 SF3B4 TCL1A ABHD11 NECTIN1 MAP4K4 NUSAP1 PTPRJ MICALL2 HSPD1 TYMS CRYZ NFKB1
SDF2 MAGT1 USP24 SPRYD7 CCNY STAU2 IL6ST MBIP NOC2L TMEM177 SMC5 SNTB2 FCHO2 EPC1 AREG PEF1 SYT7 DCUN1D2 STK35 RPL11 RNF121 TSPAN10 RIC1 MRPS25 CEP192
MRTFB METTL14 TRIM14 YTHDC1 PARG KRT14 DHX33 BNIP2 VEZF1 EDIL3 PLEKHF2 LRP1B REL CNKSR2 LRRFIP1 AZF1 GBP1 KLC3 PAPSS1 PSMC1 DHRS1 NCOR2 NDUFB9 METTL3 NUDT19
GTF2E2 TARDBP EHD4 HMOX2 TAF1B KDELR3 ERG28 CSNK1E EIF2S2 SNX9 TSLIG3B SLC7A11 FNDC3B PEX16 NDUFA3 ING5 PPIL2 POF1B WDR43 PPP1R14B CASP7 MTMR10 ANKZF1 DNAH5 AKAP8L
NONO AHSA1 MAD2L2 TAF1 TRIM65 TLR3

Set: COLO679_SKIN
Cutaneous Melanoma cell line (Cancer Cell Line Encyclopedia)
Link: https://depmap.org/portal/cell_line/COLO679_SKIN
